# guanyl-nucleotide exchange factor complex

Organism: Sus scrofa
Source: Gene Ontology annotations
Aspect: cellular component
Evidence codes: IBA biological aspect of ancestor; IEA electronic annotation

A protein complex that stimulates the exchange of guanyl nucleotides associated with a GTPase.

Genes annotated directly (1):
- SMCR8 (SMCR8-C9orf72 complex subunit): part of, IBA; IEA

Genes annotated directly: part of, IEA (4):
- DGKI (diacylglycerol kinase iota)
- PDE3B (phosphodiesterase 3B)
- RAP1A (RAP1A, member of RAS oncogene family)
- RASGRP3 (RAS guanyl releasing protein 3)

Further genes annotated to more specific terms (19):
A0A5G2Q9Z5 A0A8W4FH38 CCZ1 EIF2B1 EIF2B2 EIF2B3 EIF2B5 LAMTOR1 LAMTOR2 LAMTOR3 LAMTOR4 LAMTOR5 LOC100736566 MON1A MON1B RGP1 RIC1 RMC1 SLC38A9

Identifier: GO:0032045
Parent terms: is a intracellular protein-containing complex
Child terms with annotated genes: eukaryotic translation initiation factor 2B complex (6); Ric1-Rgp1 guanyl-nucleotide exchange factor complex (2); Mon1-Ccz1 complex (4); Ragulator complex (7)
